# Hyphema

Organism: Homo sapiens
Source: Rat Genome Database disease ontology annotations
Evidence codes: IAGP association of genotype and phenotype

Bleeding in the anterior chamber of the eye.

Genes annotated directly (1):
- COL2A1 (collagen type II alpha 1 chain): IAGP from ClinVar PMID:25741868

Identifier: DOID:9001756
Synonyms: Hyphemas
Parent terms: is a Eye Hemorrhage
